Organism: Mus musculus
Source: Alliance of Genome Resources disease annotations
Evidence codes: IEA electronic annotation

Associated genes (1):
- Pgap2 (post-GPI attachment to proteins 2): implicated via orthology, IEA based on PGAP2 (Hsa)

Disease: hyperphosphatasia with impaired intellectual development syndrome 3
A hyperphosphatasia with impaired intellectual development syndrome that has material basis in homozygous or compound heterozygous mutation in the PGAP2 gene on chromosome 11p15.
Identifier: DOID:0070435
Synonyms: GLYCOSYLPHOSPHATIDYLINOSITOL BIOSYNTHESIS DEFECT 8; GPIBD8; HPMRS3; HYPERPHOSPHATASIA WITH INTELLECTUAL DISABILITY SYNDROME 3; Hyperphosphatasia with Mental Retardation Syndrome 3; MENTAL RETARDATION, AUTOSOMAL RECESSIVE 17
Parent terms: is a hyperphosphatasia with impaired intellectual development syndrome
